Organism: Rattus norvegicus
Source: Gene Ontology annotations
Aspect: biological process
Evidence codes: IDA direct assay; IEA electronic annotation; IMP mutant phenotype; ISO sequence orthology

Genes annotated directly (11):
- Adipoq (adiponectin, C1Q and collagen domain containing): involved in, IDA PMID:17038552
- Adora1 (adenosine A1 receptor): involved in, IMP PMID:15044554
- Edn1 (endothelin 1): involved in, IDA PMID:1533364
- Edn2 (endothelin 2): involved in, IDA PMID:1533364
- Edn3 (endothelin 3): involved in, IDA PMID:1533364
- Fgf23 (fibroblast growth factor 23): involved in, IDA PMID:17992255
- Gnai1 (G protein subunit alpha i1): involved in, ISO
- Gnaq (G protein subunit alpha q): involved in, IEA; ISO
- Nmb (neuromedin B): involved in, IMP PMID:1557409
- Npy1r (neuropeptide Y receptor Y1): involved in, IMP PMID:10464394
- Ucn (urocortin): involved in, IDA PMID:21540451

Genes annotated directly: acts upstream of or within, ISO (5):
- Il11 (interleukin 11)
- Il6 (interleukin 6)
- Lif (LIF, interleukin 6 family cytokine)
- Osm (oncostatin M)
- Ptpn11 (protein tyrosine phosphatase, non-receptor type 11)

Further genes annotated to more specific terms (96):
Ppp3ca Kcnq1 Adra2a Fkbp1b Uts2 Crh Pparg Cry2 Foxo1 Rab11fip5 Pde8b Ptpmt1 Il1b Pde4c Npff Anxa5 Oxct2a Srebf1 Nrg1 Npy Ghsr Pim3 Inha Abcc8 Klf7
Nucb2 Pde1c Cartpt Sstr2 Bmp8a Sytl4 Irs1 Mtnr1b Mup4l1 Rest Crhbp Nmur1 Gnaz Igfbp3 Gal Gja1 Ccn3 Hadh Lep Gnao1 Ptger3 Nmu Sstr1 Kalrn Ucp2
Rptor Tacr2 Acvr1c Oprm1 Psmd9 Tspo Pfkl Inhbb Rab11fip1 Sstr3 Fam3d Vsnl1 Ndufaf2 Nos1 Crhr2 Prkn Kcnk9 Kcnb1 Madd Cry1 Stxbp5l Oprk1 Sirt4 Eny2 Mtnr1a
Hmgcr Drd2 Pde3b Npvf Ghrl Tbc1d1 Fst Epha5 Chga Kcnj11 Ffar4 Map4k4 Sirt1 Tp53 Rab11fip3 Hdac1 Srrm3 Jagn1 Nme4 Midn Ucn2

GO term: negative regulation of hormone secretion
Any process that stops, prevents, or reduces the frequency, rate or extent of the regulated release of a hormone from a cell.
Identifier: GO:0046888
Synonyms: down regulation of hormone secretion; down-regulation of hormone secretion; downregulation of hormone secretion
Parent terms: is a negative regulation of cell communication; is a negative regulation of signaling; is a regulation of hormone secretion; is a negative regulation of secretion by cell
Regulates: negatively regulates hormone secretion
Child terms with annotated genes: negative regulation of gonadotropin secretion (11); negative regulation of adiponectin secretion (5); negative regulation of peptide hormone secretion (77); negative regulation of steroid hormone secretion (7); negative regulation of testosterone secretion (1)
